Organism: Homo sapiens
Source: DSigDB
Evidence: PubChem bioassay activity

Targets (1):
- WEE1 (WEE1 G2 checkpoint kinase)

Compound: ursodiol
